# interleukin-19-mediated signaling pathway

Organism: Homo sapiens
Source: Gene Ontology annotations
Aspect: biological process
Evidence codes: IDA direct assay

The series of molecular signals initiated by interleukin-19 binding to its receptor on the surface of a target cell, and ending with the regulation of a downstream cellular process, e.g. transcription.

Genes annotated directly (5):
- IL20RB (interleukin 20 receptor subunit beta): involved in, IDA PMID:12351624
- IL19 (interleukin 19): involved in, IDA PMID:12351624
- JAK1 (Janus kinase 1): involved in, IDA PMID:31888963
- IL20RA (interleukin 20 receptor subunit alpha): involved in, IDA PMID:12351624
- STAT3 (signal transducer and activator of transcription 3): involved in, IDA PMID:31888963

Identifier: GO:0140854
Synonyms: IL19-mediated signalling pathway
Parent terms: is a cytokine-mediated signaling pathway
